microRNA: gga-miR-1815
Species: Gallus gallus
Database: miRDB v6.0
Method: targets predicted by MirTarget, scored from 50 to 100; a score above 80 is most likely real

Predicted targets, score 80 to 90 (74):
- MYO1E (myosin IE)
- NAA15 (N(alpha)-acetyltransferase 15, NatA auxiliary subunit)
- PHF3 (PHD finger protein 3)
- ROCK1 (Rho-associated, coiled-coil containing protein kinase 1)
- NOS2 (nitric oxide synthase 2)
- UBXN10 (UBX domain protein 10)
- C5orf24 (C5orf24 homolog)
- ITPKC (inositol-trisphosphate 3-kinase C)
- HNRNPA2B1 (heterogeneous nuclear ribonucleoprotein A2/B1)
- ANKIB1 (ankyrin repeat and IBR domain containing 1)
- RAP2A (RAP2A, member of RAS oncogene family)
- PPIE (peptidylprolyl isomerase E)
- GRB10 (growth factor receptor bound protein 10)
- RAP1B (RAP1B, member of RAS oncogene family)
- FRYL (FRY like transcription coactivator)
- SALL3 (spalt like transcription factor 3)
- SIM1 (SIM bHLH transcription factor 1)
- SLC12A1 (solute carrier family 12 member 1)
- WASL (Wiskott-Aldrich syndrome like)
- CCDC173 (coiled-coil domain containing 173)
- KIAA1328 (KIAA1328)
- DYNLT1 (dynein light chain Tctex-type 1)
- SLC7A11 (solute carrier family 7 member 11)
- PELI2 (pellino E3 ubiquitin protein ligase family member 2)
- SHISA9 (shisa family member 9)
- POLR3B (RNA polymerase III subunit B)
- MARK1 (microtubule affinity regulating kinase 1)
- NLGN1 (neuroligin 1)
- C17orf78 (C17orf78 homolog)
- RAD21 (RAD21 cohesin complex component)
- CCSER1 (coiled-coil serine rich protein 1)
- ANXA6 (annexin A6)
- ARL15 (ADP ribosylation factor like GTPase 15)
- KPNA5 (karyopherin subunit alpha 5)
- SGMS2 (sphingomyelin synthase 2)
- INPP5F (inositol polyphosphate-5-phosphatase F)
- PROX1 (prospero homeobox 1)
- CNTNAP4 (contactin associated protein 4)
- RNF34 (ring finger protein 34)
- DYNC1H1 (dynein cytoplasmic 1 heavy chain 1)
- INSYN2A (inhibitory synaptic factor 2A)
- ARID2 (AT-rich interaction domain 2)
- RMI1 (RecQ mediated genome instability 1)
- PRKCZ (protein kinase C zeta)
- FOXC2 (forkhead box C2)
- RNF8 (ring finger protein 8)
- LARP4B (La ribonucleoprotein domain family member 4B)
- HACD2 (3-hydroxyacyl-CoA dehydratase 2)
- BMPR2 (bone morphogenetic protein receptor type 2)
- CALM1 (calmodulin 1)
- YWHAB (tyrosine 3-monooxygenase/tryptophan 5-monooxygenase activation protein beta)
- CNOT6L (CCR4-NOT transcription complex subunit 6 like)
- COL5A1 (collagen type V alpha 1 chain)
- TRIM2 (tripartite motif containing 2)
- IPPK (inositol-pentakisphosphate 2-kinase)
- VCP (valosin containing protein)
- CD24 (CD24 molecule)
- PRRG1 (proline rich and Gla domain 1)
- SLC35A1 (solute carrier family 35 member A1)
- HS3ST4 (heparan sulfate-glucosamine 3-sulfotransferase 4)
- GABRA1 (gamma-aminobutyric acid type A receptor alpha1 subunit)
- USP3 (ubiquitin specific peptidase 3)
- THL (tyrosine hydroxylase)
- CEP128 (centrosomal protein 128)
- CYTH3 (cytohesin 3)
- PITPNM3 (PITPNM family member 3)
- MMP2 (matrix metallopeptidase 2)
- AEBP2 (AE binding protein 2)
- UBA2 (ubiquitin like modifier activating enzyme 2)
- LRP1B (LDL receptor related protein 1B)
- PCGF5 (polycomb group ring finger 5)
- B3GALT2 (beta-1,3-galactosyltransferase 2)
- TMEM68 (transmembrane protein 68)
- OSBPL6 (oxysterol binding protein like 6)

Predicted targets, score 90 to 100 (28):
- BIK (BCL2 interacting killer)
- CDK14 (cyclin dependent kinase 14)
- CELF4 (CUGBP Elav-like family member 4)
- FASTKD5 (FAST kinase domains 5)
- GALNT1 (polypeptide N-acetylgalactosaminyltransferase 1)
- HTATSF1 (HIV-1 Tat specific factor 1)
- KLF4 (Kruppel like factor 4)
- MAPK14 (mitogen-activated protein kinase 14)
- OVOL3 (ovo like zinc finger 3)
- PCDH9 (protocadherin 9)
- PMP22 (peripheral myelin protein 22)
- RAB40B (RAB40B, member RAS oncogene family)
- RALA (RAS like proto-oncogene A)
- RHOF (ras homolog family member F, filopodia associated)
- RP2 (RP2 activator of ARL3 GTPase)
- S1PR3 (sphingosine-1-phosphate receptor 3)
- SCAMP1 (secretory carrier membrane protein 1)
- SLC2A12 (solute carrier family 2 member 12)
- SLC7A5 (solute carrier family 7 member 5)
- SPCS3 (signal peptidase complex subunit 3)
- SS18 (SS18, nBAF chromatin remodeling complex subunit)
- STRA8 (stimulated by retinoic acid 8)
- TAB2 (TGF-beta activated kinase 1/MAP3K7 binding protein 2)
- TFAP2A (transcription factor AP-2 alpha)
- TMEM192 (transmembrane protein 192)
- TMEM55A (transmembrane protein 55A)
- TRANK1 (tetratricopeptide repeat and ankyrin repeat containing 1)
- XKR6 (XK related 6)

Transcript models since retired from RefSeq, score 80 or more (72):
- XM_015283790
- XM_015291659
- XM_004939911
- XM_015285501
- XM_015275834
- XM_001234538
- XM_015291658
- XM_015284949
- XM_015284850
- XM_015293210
- XM_015291654
- XM_015291653
- XM_015282888
- XM_015286807
- XM_015289593
- XM_015282890
- XM_015282889
- XM_015283621
- XM_015284848
- XM_015291652
- XM_015292444
- XM_015283900
- XM_015285500
- XM_015282887
- XM_015283791
- XM_015289594
- XM_004939910
- XM_015282141
- XM_015283899
- XM_015299708
- XM_015291656
- XM_015277566
- XM_015284849
- XM_015279318
- XM_015278509
- XM_015282892
- XM_015286805
- XM_015282881
- XM_015284853
- XM_015289364
- XM_015284586
- XM_015276619
- XM_015275671
- XM_004935601
- XM_015284275
- XM_015285315
- XM_015284851
- XM_015282885
- XM_015285612
- XM_004937554
- XM_015282882
- XM_015289820
- XM_015282884
- XM_004937551
- XM_015282886
- XM_015285145
- XM_015281965
- XM_015282883
- XM_015285499
- XM_015285272
- XM_015282427
- XM_004951077
- XM_015275846
- XM_418290
- XM_015293637
- XM_015288397
- XM_015282891
- XM_015277567
- XM_015284847
- XM_004940455
- XM_004950654
- XM_015288396
